# Heat shock proteins

Organism: Homo sapiens
Source: HGNC gene groups

Heat shock proteins (HSP) are a group of proteins induced by heat shock, the most prominent members of this group are a class of functionally related proteins involved in the folding and unfolding of other proteins. Their expression is increased when cells are exposed to elevated temperatures or other stress. This increase in expression is transcriptionally regulated. The dramatic upregulation of the heat shock proteins is a key part of the heat shock response and is induced primarily by heat shock factor (HSF). References: PMID:18663603.

Heat shock 70kDa proteins (HSPA) (17):
- HSPA12A (heat shock protein family A (Hsp70) member 12A)
- HSPA12B (heat shock protein family A (Hsp70) member 12B)
- HSPA13 (heat shock protein family A (Hsp70) member 13)
- HSPA14 (heat shock protein family A (Hsp70) member 14)
- HSPA1A (heat shock protein family A (Hsp70) member 1A)
- HSPA1B (heat shock protein family A (Hsp70) member 1B)
- HSPA1L (heat shock protein family A (Hsp70) member 1 like)
- HSPA2 (heat shock protein family A (Hsp70) member 2)
- HSPA4 (heat shock protein family A (Hsp70) member 4)
- HSPA4L (heat shock protein family A (Hsp70) member 4 like)
- HSPA5 (heat shock protein family A (Hsp70) member 5)
- HSPA6 (heat shock protein family A (Hsp70) member 6)
- HSPA7 (heat shock protein family A (Hsp70) member 7 (pseudogene))
- HSPA8 (heat shock protein family A (Hsp70) member 8)
- HSPA9 (heat shock protein family A (Hsp70) member 9)
- HSPH1 (heat shock protein family H (Hsp110) member 1)
- HYOU1 (hypoxia up-regulated 1)

DNAJ (HSP40) heat shock proteins (DNAJ) (49):
DNAJA1, DNAJA2, DNAJA3, DNAJA4, DNAJB1, DNAJB11, DNAJB12, DNAJB13, DNAJB14, DNAJB2, DNAJB3P, DNAJB4, DNAJB5, DNAJB6, DNAJB7, DNAJB8, DNAJB9, DNAJC1, DNAJC10, DNAJC11, DNAJC12, DNAJC13, DNAJC14, DNAJC15, DNAJC16,
DNAJC17, DNAJC18, DNAJC19, DNAJC2, DNAJC21, DNAJC22, DNAJC24, DNAJC25, DNAJC27, DNAJC28, DNAJC3, DNAJC30, DNAJC4, DNAJC5, DNAJC5B, DNAJC5G, DNAJC6, DNAJC7, DNAJC8, DNAJC9, GAK, HSCB, SACS, SEC63

Small heat shock proteins (HSPB) (11):
CRYAA, CRYAB, HSPB1, HSPB2, HSPB3, HSPB6, HSPB7, HSPB8, HSPB9, IFT25, ODF1

Heat shock 90kDa proteins (HSP90) (5):
HSP90AA1, HSP90AA3P, HSP90AB1, HSP90B1, TRAP1

Chaperonins (15):
- CCT4 (chaperonin containing TCP1 subunit 4)
- CCT6B (chaperonin containing TCP1 subunit 6B)
- CCT7 (chaperonin containing TCP1 subunit 7)
- HSPD1 (heat shock protein family D (Hsp60) member 1)
- HSPE1 (heat shock protein family E (Hsp10) member 1)
- BBS10 (Bardet-Biedl syndrome 10)
- MKKS (MKKS centrosomal shuttling protein)
- BBS12 (Bardet-Biedl syndrome 12)
- CCT2 (chaperonin containing TCP1 subunit 2)
- TCP1 (t-complex 1)
- CCT3 (chaperonin containing TCP1 subunit 3)
- CCT8 (chaperonin containing TCP1 subunit 8)
- CLPB (ClpB family mitochondrial disaggregase)
- CCT5 (chaperonin containing TCP1 subunit 5)
- CCT6A (chaperonin containing TCP1 subunit 6A)

Identifier: HGNC group 582
Child terms with annotated genes: Heat shock 70kDa proteins (HSPA) (17); DNAJ (HSP40) heat shock proteins (DNAJ) (49); Small heat shock proteins (HSPB) (11); Heat shock 90kDa proteins (HSP90) (5); Chaperonins (15)
